Organism: Homo sapiens
Source: miEAA, GO Annotations indirect mature

microRNAs (31):
hsa-miR-122-5p, hsa-miR-128-3p, hsa-miR-155-5p, hsa-miR-15a-5p, hsa-miR-183-5p, hsa-miR-192-3p, hsa-miR-200b-3p, hsa-miR-200c-3p, hsa-miR-20a-5p, hsa-miR-302a-3p, hsa-miR-302b-3p, hsa-miR-302c-3p, hsa-miR-302d-3p, hsa-miR-302e, hsa-miR-3156-5p, hsa-miR-335-5p, hsa-miR-3613-3p, hsa-miR-372-3p, hsa-miR-373-3p, hsa-miR-429, hsa-miR-4474-5p, hsa-miR-4635, hsa-miR-4727-5p, hsa-miR-4769-3p, hsa-miR-520a-3p,
hsa-miR-520b-3p, hsa-miR-520c-3p, hsa-miR-520d-3p, hsa-miR-520e-3p, hsa-miR-5585-3p, hsa-miR-6817-5p

microRNA set: mesenchymal cell proliferation (GO:0010463)
